Organism: Homo sapiens
Source: Gene Ontology annotations
Aspect: biological process
Evidence codes: IBA biological aspect of ancestor; IDA direct assay; IEA electronic annotation

Genes annotated directly (6):
- SLC1A1 (solute carrier family 1 member 1): involved in, IEA
- DRD2 (dopamine receptor D2): involved in, IEA
- GNAO1 (G protein subunit alpha o1): involved in, IBA
- DRD5 (dopamine receptor D5): involved in, IBA
- RGS9 (regulator of G protein signaling 9): involved in, IBA; IEA
- GNB5 (G protein subunit beta 5): involved in, IDA PMID:27677260; IBA

Further genes annotated to more specific terms (13):
ADCY6, GNA11, GNAL, GNAS, GNB1, DRD3, GNAI1, FLNA, DRD1, GNA14, GNG2, PTGER1, DRD4

GO term: G protein-coupled dopamine receptor signaling pathway
A G protein-coupled receptor signaling pathway initiated by a dopamine binding to its receptor on the surface of a target cell, and ending with the regulation of a downstream cellular process.
Identifier: GO:0007212
Parent terms: is a G protein-coupled receptor signaling pathway; part of cellular response to dopamine
Child terms with annotated genes: adenylate cyclase-activating dopamine receptor signaling pathway (9); adenylate cyclase-inhibiting dopamine receptor signaling pathway (6); phospholipase C-activating dopamine receptor signaling pathway (6)
